DNAJB6-related distal myopathy
Homo sapiens, Orphanet rare diseases and associated genes

Identifier: ORPHA:708126
Parent terms: is a Autosomal dominant distal myopathy; is a Myofibrillar myopathy

Associated genes (1):
- DNAJB6 (DnaJ heat shock protein family (Hsp40) member B6): disease-causing germline mutation(s), PMID:31955980 PMID:35812750
